# Autosomal dominant spondylocostal dysostosis ORPHA:1797

Organism: Homo sapiens
Source: Enrichr library Orphanet Augmented 2021
Set type: genes associated with a disease
Resource: http://www.orphadata.org/

Genes (101):
- ACTMAP (actin maturation protease)
- ALDH16A1 (aldehyde dehydrogenase 16 family member A1)
- ALKBH6 (alkB homolog 6, nucleotide demethylase)
- ANKRD13D (ankyrin repeat domain 13D)
- AP1G2 (adaptor related protein complex 1 subunit gamma 2)
- APBA3 (amyloid beta precursor protein binding family A member 3)
- ARRDC1 (arrestin domain containing 1)
- ASPSCR1 (ASPSCR1 tether for SLC2A4, UBX domain containing)
- BRAT1 (BRCA1 associated ATM activator 1)
- BRICD5 (BRICHOS domain containing 5)
- C10orf95 (chromosome 10 open reading frame 95)
- C1orf159 (chromosome 1 open reading frame 159)
- C1orf35 (chromosome 1 open reading frame 35)
- CARD14 (caspase recruitment domain family member 14)
- CC2D1A (coiled-coil and C2 domain containing 1A)
- CCDC120 (coiled-coil domain containing 120)
- CCDC157 (coiled-coil domain containing 157)
- CCDC24 (coiled-coil domain containing 24)
- CCDC78 (coiled-coil domain containing 78)
- CIAO3 (cytosolic iron-sulfur assembly component 3)
- D2HGDH (D-2-hydroxyglutarate dehydrogenase)
- DTX2 (deltex E3 ubiquitin ligase 2)
- EME2 (essential meiotic structure-specific endonuclease subunit 2)
- FBXL8 (F-box and leucine rich repeat protein 8)
- FBXO46 (F-box protein 46)
- FCSK (fucose kinase)
- GGA1 (golgi associated, gamma adaptin ear containing, ARF binding protein 1)
- GTPBP3 (GTP binding protein 3, mitochondrial)
- HAGHL (hydroxyacylglutathione hydrolase like)
- HAUS5 (HAUS augmin like complex subunit 5)
- HDAC10 (histone deacetylase 10)
- INTS11 (integrator complex subunit 11)
- IRF3 (interferon regulatory factor 3)
- KMT5C (lysine methyltransferase 5C)
- LMNTD2 (lamin tail domain containing 2)
- LPAR2 (lysophosphatidic acid receptor 2)
- LRCH4 (leucine rich repeats and calponin homology domain containing 4)
- LRRC56 (leucine rich repeat containing 56)
- LTB4R (leukotriene B4 receptor)
- MAP2K7 (mitogen-activated protein kinase kinase 7)
- MCRIP2 (MAPK regulated corepressor interacting protein 2)
- METTL25B (methyltransferase like 25B)
- MROH6 (maestro heat like repeat family member 6)
- MUTYH (mutY DNA glycosylase)
- MVB12A (multivesicular body subunit 12A)
- NEK8 (NIMA related kinase 8)
- NELFA (negative elongation factor complex member A)
- NFATC2IP (nuclear factor of activated T cells 2 interacting protein)
- NUBP2 (NUBP iron-sulfur cluster assembly factor 2, cytosolic)
- OCEL1 (occludin/ELL domain containing 1)
- ODAD1 (outer dynein arm docking complex subunit 1)
- PHKG2 (phosphorylase kinase catalytic subunit gamma 2)
- PHLDB3 (pleckstrin homology like domain family B member 3)
- PIDD1 (p53-induced death domain protein 1)
- PLA2G4B (phospholipase A2 group IVB)
- POLM (DNA polymerase mu)
- PRICKLE3 (prickle planar cell polarity protein 3)
- PROCA1 (protein interacting with cyclin A1)
- PROSER3 (proline and serine rich 3)
- PRR14 (proline rich 14)
- PRSS27 (serine protease 27)
- QPCTL (glutaminyl-peptide cyclotransferase like)
- RAD9A (RAD9 checkpoint clamp component A)
- RFX1 (regulatory factor X1)
- RHOT2 (ras homolog family member T2)
- RHPN1 (rhophilin Rho GTPase binding protein 1)
- RNASE10 (ribonuclease A family member 10 (inactive))
- RNF44 (ring finger protein 44)
- RPS6KB2 (ribosomal protein S6 kinase B2)
- SAMD10 (sterile alpha motif domain containing 10)
- SAP25 (Sin3A associated protein 25)
- SCAMP4 (secretory carrier membrane protein 4)
- SH2D3A (SH2 domain containing 3A)
- SIRT7 (sirtuin 7)
- SLC12A9 (solute carrier family 12 member 9)
- SLC25A35 (solute carrier family 25 member 35)
- SWSAP1 (SWIM-type zinc finger 7 associated protein 1)
- SYNE4 (spectrin repeat containing nuclear envelope family member 4)
- SYTL1 (synaptotagmin like 1)
- TBX6 (T-box transcription factor 6)
- TEDC1 (tubulin epsilon and delta complex 1)
- TMCO6 (transmembrane and coiled-coil domains 6)
- TMEM134 (transmembrane protein 134)
- TMEM143 (transmembrane protein 143)
- TRABD (TraB domain containing)
- TRIM11 (tripartite motif containing 11)
- TRIM65 (tripartite motif containing 65)
- TSEN54 (tRNA splicing endonuclease subunit 54)
- TSLIG3C (tRNA splicing ligase complex subunit 3C)
- TSSK6 (testis specific serine kinase 6)
- TYSND1 (trypsin like peroxisomal matrix peptidase 1)
- WDR83 (WD repeat domain 83)
- WDR90 (WD repeat domain 90)
- WDR97 (WD repeat domain 97)
- ZNF213 (zinc finger protein 213)
- ZNF296 (zinc finger protein 296)
- ZNF341 (zinc finger protein 341)
- ZNF414 (zinc finger protein 414)
- ZNF444 (zinc finger protein 444)
- ZNF687 (zinc finger protein 687)
- ZNF707 (zinc finger protein 707)
